Relations of Homo sapiens TBC1D17 in MSigDB transcription factor motif sets, through Pathway Commons

TBC1D17 has its expression controlled by ELF1; ELK1; ETS1; ETS2; FOXC1; FOXF2; FOXO1; FOXO3; FOXO4; GABPB1; JUN; MAFG; NFE2; NRF1; PAX2; REL; RELA; SP1; STAT4; STAT6; YY1.